Organism: Homo sapiens
Source: ChEA3 tissue library, osteoblast
Content: genes co-expressed with the factor in samples of this tissue

Co-expressed genes (300):
LATS1, UBTD2, GABPA, CMTR2, SPAST, SENP6, ZFYVE16, VPS36, PPM1A, SIKE1, PPP4R3B, DCAF17, KLHL9, RAB30, TRAPPC11, DNAJB14, PIGK, ETAA1, CASD1, SLC38A2, ZNF181, ZNF322, ZMYND11, XPOT, NIPBL,
FBXO11, ATF2, ZNF354C, AKAP11, ZNF33A, PGAP1, CFAP97, RALGAPB, PHF20L1, SMARCAD1, ZBED5, MIA3, ZNF615, ZNF655, PTPRG, SPOPL, KIAA0232, ZBTB11, ZNF12, MYNN, MARCHF7, CAMSAP2, PRKD3, ZNF623, IARS1,
DPY19L4, TMX3, ANKRD50, ZFP37, DPP8, SCAF11, TNKS2, NF1, NAPEPLD, EPC2, TEAD1, ZNF621, RNF139, NEK1, DCAF10, GALNT1, PDS5A, ARHGEF12, BRD10, ZKSCAN8, ZBTB33, ZNF624, DESI2, NCKAP1, CREB1,
EFR3A, ELK4, TRAPPC8, KMT5B, ANKRD13C, RPS6KB1, SOS1, COG3, SLC35A5, DPY19L3, ZNF260, RCOR3, ZNF197, ARHGAP5, MKLN1, CAPN7, ATF7IP, PTAR1, MON2, PAXBP1, ZNF84, CILK1, SMAD4, TASOR, RBM41,
CDC42BPA, FBXO3, FPGT, TRMT13, UBXN7, TMEM168, FAM135A, MAP9, NBPF1, FAT4, OR2C3, SPIN1, ZC2HC1A, ARHGAP28, FEM1B, FKTN, ZNF770, CCNT2, SOS2, DNAJC10, BEND6, ZNF189, USP25, USP45, TMED10,
PDIK1L, ZBTB14, QKI, LCA5, TRIM13, TCEA1, LANCL1, ZMYM5, GOLM2, HCFC2, UBXN4, MED13, KRAS, LPGAT1, AFTPH, IDE, AGL, ZNF518A, ZBTB10, RIMOC1, PAPSS1, SP1, SH3YL1, ARHGAP32, VPS54,
SESTD1, FHIP2A, HEATR5A, PRKAR1A, ZNF25, WASL, TM9SF2, PLEKHA8, ZFHX4, RBM26, STAM2, KIAA1217, RBM12B, WDR35, PPP2R5E, MARCHF1, SGMS2, CEP290, HYCC2, BCLAF3, NSD3, GNPAT, ZHX1, FAM8A1, NHLRC2,
ZBTB1, XRN1, SEL1L, PEX1, BMI1, MAN1A2, GTF2A1, METTL14, ATP11B, STRN, YTHDC2, ZNF81, BMPR2, GSK3B, HECTD2, BPTF, DCUN1D1, FCHO2, TRIM4, NR2C2, MPDZ, ODR4, ARHGAP21, FBXL3, KIFAP3,
NCOA2, SRGAP2C, TARBP1, ZNF441, ULK2, GTF2I, PEAK1, SMG1, ZNF449, PIK3CA, IFT80, SAXO6, MMAA, TBC1D5, RALGAPA1, UBN2, KCTD3, ZYG11B, ADD3, ICE1, PLEKHM3, TBCEL, ADSS2, JAK2, PHKB,
MORC3, FRS2, ARB2A, RNF19A, SMIM14, ACSL3, JMY, SERAC1, URI1, UBE4A, BMPR1A, MRPS31P5, MIER1, ZFP90, GAREM1, MYSM1, KIF28P, SCYL2, TRAM1, ZMYM4, ZDHHC21, BIVM, CSDE1, RCBTB2, TMEM106B,
LARS1, MAP3K2, PAFAH1B1, ZNF638, TTBK2, FBN1, STAG1, ZBTB37, CD164, S100PBP, ZNF112, LURAP1L, ZXDB, RAB33B, RP11-295P9.13, TASOR2, CPSF2, ZNF507, SESN3, PRRX1, DAAM1, ANKRD18EP, MDFIC, FBXO30, PPP4R2,
TAOK1, DOP1A, RHOT1, HGSNAT, ZKSCAN1, THUMPD1, RNF103, ZNF148, USP34, TIA1, BNIP2, SENP7, OXR1, SLC66A3, PIBF1, ZZZ3, GPBP1, KRIT1, RFX3, GPBP1L1, INPP4A, TCF12, KIDINS220, PIKFYVE, CXXC5

Transcription factor: CGGBP1 (CGG triplet repeat binding protein 1)
